Organism: Homo sapiens
Source: Enrichr library Rummagene kinases
Set type: gene sets mined from supplementary tables of open-access papers
Resource: https://rummagene.com/

Genes (66):
HSPA1L, MAP3K14, EID1, HSP90AA1, MAPKAPK5, TAB1, CBX3, MTDH, RAD21, PIAS2, IFIT3, TOX4, HSP90AB3P, CCNA2, HDAC1, AR, VAV1, SH3GL3, LYAR, SLX1A, SPAG9, DDX3X, DGKE, RUVBL2, RCOR3,
RIPK3, TLR4, SMAD1, HSPA8, SLX1B, APH1B, TGFBR2, HMGCR, RHOA, ITGAX, ITGA3, FES, PARK7, HSP90AB1, SPART, SAE1, TBL2, SPECC1L, CUL4B, CDC25A, EIF6, ILK, UBE2E2, TRRAP, LMNA,
ITPR1, QKI, DDB1, MAPK10, PRKCB, FBL, EDN1, HSP90AA4P, TLE1, EIF2AK2, RECQL5, APBB1, PRKCI, BTK, UBE3A, ATP2B4

Gene list: PMC4384327-12859 2014 432 MOESM6 ESM.pdf-7-SMG1 SMG1
Study: PMC4384327
